hsa-miR-519e-5p
Homo sapiens, DIANA-TarBase v9

Targets supported by HITS-CLIP (43):
AP3S1 ATP6V1G1 BAZ2A BUB1 CEMIP2 CENPF CEP350 CLIP1 EEF1A2 EIF2AK3 EMC2 ENSG00000291313 ERGIC3 FBN2 FUS G3BP2 GLYR1 IER3IP1 INSIG1 KIAA2013 MAT2A NEDD4 PAF1 PIP4P1 PLS3
PPA2 PPT2 PTP4A2 PTPN4 RNF217 RNPEP SDC2 SDSL SPTLC1 SRD5A1 TCF7L2 TMEM245 TTC17 UBE3A UNG USP9X VTA1 ZBTB34
